Gene list: PMC5884424-NIHMS74384-supplement-Supplementary Table 9.Xlsx-Deg CMP Vs MEP up-Unnamed 0
Species: Homo sapiens
Database: Enrichr library Rummagene signatures
Study: PMC5884424
Set type: gene sets mined from supplementary tables of open-access papers
Resource: https://rummagene.com/

Labelled up (52):
- CSF3R (colony stimulating factor 3 receptor)
- PRSS3 (serine protease 3)
- PRSS2 (serine protease 2)
- CRIM1 (cysteine rich transmembrane BMP regulator 1)
- HOPX (HOP homeobox)
- PDE1A (phosphodiesterase 1A)
- ADAM28 (ADAM metallopeptidase domain 28)
- SORL1 (sortilin related receptor 1)
- EPX (eosinophil peroxidase)
- MPO (myeloperoxidase)
- HLF (HLF transcription factor, PAR bZIP family member)
- GBP1 (guanylate binding protein 1)
- SELL (selectin L)
- AREG (amphiregulin)
- GBP3 (guanylate binding protein 3)
- TAOK3 (TAO kinase 3)
- CD99 (CD99 molecule (Xg blood group))
- TTC9 (tetratricopeptide repeat domain 9)
- CXCR4 (C-X-C motif chemokine receptor 4)
- MAP3K8 (mitogen-activated protein kinase kinase kinase 8)
- BHLHE40 (basic helix-loop-helix family member e40)
- LAPTM5 (lysosomal protein transmembrane 5)
- ATP8B4 (ATPase phospholipid transporting 8B4 (putative))
- FOS (Fos proto-oncogene, AP-1 transcription factor subunit)
- IRF8 (interferon regulatory factor 8)
- PROM1 (prominin 1)
- HHEX (hematopoietically expressed homeobox)
- DUSP6 (dual specificity phosphatase 6)
- SDK2 (sidekick cell adhesion molecule 2)
- MTMR6 (myotubularin related protein 6)
- GBP2 (guanylate binding protein 2)
- CD52 (CD52 molecule)
- SPINK2 (serine peptidase inhibitor Kazal type 2)
- SETBP1 (SET binding protein 1)
- PRSS1 (serine protease 1)
- HBEGF (heparin binding EGF like growth factor)
- SPNS3 (SPNS lysolipid transporter 3, sphingosine-1-phosphate (putative))
- PRSS3P2 (PRSS3 pseudogene 2)
- MZB1 (marginal zone B and B1 cell specific protein)
- VSIR (V-set immunoregulatory receptor)
- PDE4B (phosphodiesterase 4B)
- ID2 (inhibitor of DNA binding 2)
- FOSL2 (FOS like 2, AP-1 transcription factor subunit)
- ST3GAL6 (ST3 beta-galactoside alpha-2,3-sialyltransferase 6)
- ARL4C (ARF like GTPase 4C)
- SYT1 (synaptotagmin 1)
- CP (ceruloplasmin)
- CYRIA (CYFIP related Rac1 interactor A)
- NLRP1 (NLR family pyrin domain containing 1)
- GNA13 (G protein subunit alpha 13)
- TNFAIP2 (TNF alpha induced protein 2)
- SPTBN1 (spectrin beta, non-erythrocytic 1)
